Organism: Mus musculus
Source: Alliance of Genome Resources disease annotations
Evidence codes: IEA electronic annotation; TAS traceable author statement

Associated genes (2):
- Son (Son DNA binding protein): implicated via orthology, IEA based on SON (Hsa)
- Pbx1 (pre B cell leukemia homeobox 1): implicated, TAS (Pbx1<em1Dunw>) PMID:31625560 | implicated via orthology, IEA based on PBX1 (Hsa)

Disease: congenital anomalies of kidney and urinary tract syndrome with or without hearing loss, abnormal ears, or developmental delay
A syndrome characterized by variable congenital anomalies of the kidney and urinary tract and variable presentation of ear abnormalities, hearing loss, and global developmental delay that has material basis in heterozygous mutation in the PBX1 gene on chromosome 1q23.3 or deletion of a genomic region that includes the PBX1 gene.
Identifier: DOID:0112359
Synonyms: CAKUTHED
Parent terms: is a autosomal dominant disease; is a urinary system disease; is a syndrome; is a Multiple Abnormalities
